Organism: Gallus gallus
Source: Gene Ontology annotations
Aspect: biological process
Evidence codes: IEA electronic annotation

Genes annotated directly (2):
- GJA5 (gap junction protein alpha 5): involved in, IEA
- TBX20 (T-box 20): involved in, IEA

GO term: pulmonary valve formation
The developmental process pertaining to the initial formation of the pulmonary valve from unspecified parts. This process begins with the specific processes that contribute to the appearance of the discrete structure and ends when the structural rudiment is recognizable.
Identifier: GO:0003193
Parent terms: is a heart valve formation; part of pulmonary valve morphogenesis
